Structure: adult fruitless aIP-a neuron
Species: Drosophila melanogaster
Database: Alliance of Genome Resources curated wild-type expression
Description: Adult fruitless neuron that develops from neuroblast VLPa2 (DALv1) (Ito et al., 2013; Yu et al., 2013). There are approximately 23 of these cells per hemisphere (Cachero et al., 2010).
Identifier: FBbt:00110431
Synonyms: aIP-a neuron; fru-aIP-a
Parent terms: is a fruitless expressing neuron; is a adult VLPa2 lineage neuron

Genes expressed here (1):
- fru (fruitless): (adult stage, in situ reporter) PMID:20832311
